# 1,9-Pyrazoloanthrone

Organism: Homo sapiens
Source: DSigDB
Evidence: Therapeutic Target Database

Inhibitor (4):
MAPK10, MAPK8, MAPK9, TTK
